response to interleukin-12
Mus musculus, Gene Ontology annotations

Any process that results in a change in state or activity of a cell or an organism (in terms of movement, secretion, enzyme production, gene expression, etc.) as a result of an interleukin-12 stimulus.

Identifier: GO:0070671
Synonyms: response to IL-12
Parent terms: is a response to cytokine
Child terms with annotated genes: cellular response to interleukin-12 (11)
Aspect: biological process
Evidence codes: IDA direct assay; IEA electronic annotation; IMP mutant phenotype; ISO sequence orthology; ISS sequence or structural similarity

Genes annotated directly (4):
- Nfkbiz (nuclear factor of kappa light polypeptide gene enhancer in B cells inhibitor, zeta): involved in, IDA PMID:20876105; IMP PMID:20876105
- Ripk2 (receptor (TNFRSF)-interacting serine-threonine kinase 2): acts upstream of or within, IMP PMID:11894097; IMP PMID:11894098
- Ticam2 (TIR domain containing adaptor molecule 2): involved in, IMP PMID:22685567
- Jak2 (Janus kinase 2): involved in, ISS; IEA; ISO

Further genes annotated to more specific terms (10):
- Il12b (interleukin 12b)
- Cd47 (CD47 antigen (Rh-related antigen, integrin-associated signal transducer))
- Stat4 (signal transducer and activator of transcription 4)
- Ifng (interferon gamma)
- Plcb1 (phospholipase C, beta 1)
- Sirpa (signal-regulatory protein alpha)
- Il12a (interleukin 12a)
- Il12rb1 (interleukin 12 receptor, beta 1)
- Tyk2 (tyrosine kinase 2)
- Il12rb2 (interleukin 12 receptor, beta 2)
